Organism: Homo sapiens
Source: ChEA3 tissue library, ovary
Content: genes co-expressed with the factor in samples of this tissue

Co-expressed genes (300):
TUBA4B ANKRD66 OSCP1 RSPH4A DRC2 MORN5 CIMIP1 CAPSL CIMAP3 TEKT1 CFAP276 APOBEC4 STOML3 ROPN1L SNTN SPATS1 FAM81B DYNLT5 ZNF165 SAT1 AKAP14 CFAP90 RP11-16E23.4 CCL20 CFAP95
C1orf87 RP3-382I10.7 PLAUR EIF4EP2 RP11-288E14.2 C11orf97 CFAP126 CFAP57 SPMIP6 NME5 BBOF1 PAN3 RAP2B RP11-500M8.7 MAK CD69 LDHAP4 SELENOK DNALI1 DDIT3 CD83 RIIAD1 RP11-544M22.13 BROX IQCK
SMN1 AGR3 RP11-234B24.6 IL1RN H3-3B PSME2 DYRK4 PACRG PSME2P2 PSMB5 S100A11P1 IFITM3 CCDC181 CCL4 NGDN SDCBP TPI1 SRP19 RPL23AP8 SKP1 TMEM242 RP11-49K24.6 CLDND1 CYSTM1 RP11-352E6.2
CFAP210 ING3 LDLRAD1 DCP1A CNOT9 CCL3 UTS2 C14orf39 LIPK RP11-481E4.1 DGUOK DEDD DAZAP2 MAPK1IP1L ZNF143 EIF2B3 IBSP C6orf62 SAXO2 SNRPEP2 MS4A8 EFNA1 S100A11 SRP14 RPL5P35
HMGN2P4 ZBTB43 DERL2 DRC1 C11orf16 SOX4 TPPP3 GPR183 DAD1 DNAI2 PPP1R36 MOSPD1 BCO1 RBM8A HNRNPH2 CCN6 PLEK ERLN RP3-455J7.3 MBD3L1 ZMYM5 S100A3 PRPF38A CHP1 NKX3-1
MRPL39 CCL3L1 DYNLT1 PLA1A RSPH1 ZMYND10 TBX22 RPL15P2 GNL2 COQ10B RP11-638I2.10 CFAP206 RPL21P12 ANKRD37 ACTBP6 SUCLA2 MAP3K19 TP53TG3 HARBI1 PMAIP1 AC013404.1 SLC25A5P2 OBP2A AC104308.2 RPL7P61
APOBEC3B CDC26 CHRNA6 RRAGB CCL4L2 EXOSC8 TAF1A OLFM3 KLF10 SLC31A2 NAMPTP1 TP53TG3B SH3BGRL3 SLC25A5P1 COA3 GPR84 HCST TVP23B AK6 RAET1L MPZL3 ATP6V1G1 BLNK CRYGS GPN1
PPIL4 AC017079.4 C10orf95 LIMS4 TMEM208 MED27 DAPP1 PSENEN GGCT COMMD10 NDUFA12 FCGR1CP MEIKIN RGS1 MTPAP CARD16 MAP3K8 CFAP96 CHCT1 RAMAC TASP1 CXCL8 TEKT2 MORN2 LDHAP1
HSPA5 SPCS2P4 DDX47 B2M DNAJA1 TCTN3 SYNJ2BP-COX16 SLC25A14 CFAP77 RP11-73B8.1 RP11-762I7.5 MRPL32 RPL21P54 RPS4XP15 CIMIP2C LAPTM4A B3GNT7 CAPZA1 NBDY USP2 EIF1 IL1B LHFPL7 ADGRF4 SCEL
NRBF2 TP53TG3GP RP11-553E24.1 SAP18 OSER1 PDCL3 TIMM17A RP11-111F16.2 HIBCH RPP21 CFAP263 HIGD1A DUSP10 RPL21P2 OCIAD2 HILPDA BABAM2 SPCS2 CPVL DEFB4A MMP10 LAMTOR3 AC025750.7 UPRT FAM76A
IFITM1 MTIF3 TMEM265 RP11-378G13.2 HMGCL TRIP4 LY86 CLU CLXN POMP SARNP TAX1BP1 WTAP ELF1 APOOL HSPE1-MOB4 CDADC1 CTC-281F24.2 NOP10 DPAGT1 NDUFV2P1 MRPL50 SOSTDC1 C3orf52 TMEM50B
ST7 RTCB GAPDHP66 SNW1 CWC27 S100A5 CCDC126 AGTR2 ALAS1 EEF1E1 GAPDHP28 TMEM254 C11orf52 DNAJC3 RP11-1035H13.3 FAAH2 PGGT1B GLB1 SCGB1D2 COX6A1 TMSB4XP4 PDZD11 ARL6IP5 RP11-333A23.1 RPL15P1

Transcription factor: ZNF474 (zinc finger protein 474)
